GO term: mitochondrial translational termination
Species: Xenopus laevis
Database: Gene Ontology annotations
Description: The process resulting in the release of a polypeptide chain from the ribosome in a mitochondrion, usually in response to a termination codon (note that mitochondria use variants of the universal genetic code that differ between different taxa).
Identifier: GO:0070126
Synonyms: mitochondrial translation termination
Parent terms: is a translational termination; part of mitochondrial translation
Aspect: biological process
Evidence codes: IEA electronic annotation

Genes annotated directly (2):
- mtrf1l.L (mitochondrial translational release factor 1 like L homeolog): acts upstream of or within, IEA
- mtrf1.S (mitochondrial translational release factor 1 S homeolog): acts upstream of or within, IEA
